Bardet-Biedl syndrome 22
Rattus norvegicus, Rat Genome Database disease ontology annotations

A Bardet-Biedl syndrome that is retinitis pigmentosa, obesity, polydactyly, hypogonadism, and intellectual disability has material basis in compound heterozygous or homozygous mutation in the IFT74 gene on chromosome 9p21.

Identifier: DOID:0081011
Synonyms: BBS22
Parent terms: is a Bardet-Biedl syndrome
Evidence codes: ISO sequence orthology

Genes annotated directly (1):
- Ift74 (intraflagellar transport 74): ISO from OMIM; ISO from ClinVar PMID:17576681
